cell position defective
Caenorhabditis elegans, WormBase phenotype annotations

A cell (or group of cells) is not found in the correct body position compared the placement in control animals.

Identifier: WBPhenotype:0002402
Synonyms: cell position abnormal
Parent terms: is a cell morphology variant
Child terms with annotated genes: cell position defective early emb (22); P cell misalignment at ventral midline (3)

Genes whose perturbation gives this phenotype (225):
- vang-1: (allele) WBPaper00051142
- mans-1: (RNAi) WBPaper00064339
- ncbp-2 (Nuclear cap-binding protein subunit 2): (RNAi) WBPaper00064339
- npp-12: (RNAi) WBPaper00064339
- syf-1: (RNAi) WBPaper00064339
- sup-17: (RNAi) WBPaper00064339
- eif-3.H: (RNAi) WBPaper00064339
- mab-5: (allele) WBPaper00000913
- zhp-2: (RNAi) WBPaper00064339
- rab-8: (RNAi) WBPaper00064339
- drh-3: (RNAi) WBPaper00064339
- F26H9.5: (RNAi) WBPaper00064339
- Y6B3B.9: (RNAi) WBPaper00064339
- cerk-1 (Ceramide kinase 1): (RNAi) WBPaper00064339
- tmed-3 (GOLD domain-containing protein): (RNAi) WBPaper00064339
- gsk-3: (RNAi) WBPaper00064339
- ZK909.3: (RNAi) WBPaper00064339
- mrpl-47: (RNAi) WBPaper00064339
- dod-18: (RNAi) WBPaper00064339
- uba-2: (RNAi) WBPaper00064339
- Y71F9B.2: (RNAi) WBPaper00064339
- F27D4.7 (Vesicle transport protein): (RNAi) WBPaper00064339
- tlf-1: (RNAi) WBPaper00064339
- him-1: (RNAi) WBPaper00064339
- D2005.3: (RNAi) WBPaper00064339
- dhs-4: (RNAi) WBPaper00064339
- cye-1: (RNAi) WBPaper00064339
- chaf-2: (RNAi) WBPaper00064339
- mus-101: (RNAi) WBPaper00064339
- rde-2: (RNAi) WBPaper00064339
- scpl-3: (RNAi) WBPaper00064339
- klp-16: (RNAi) WBPaper00064339
- pfd-6: (RNAi) WBPaper00064339
- hlh-2: (RNAi) WBPaper00064339
- pole-1: (RNAi) WBPaper00064339
- tin-44: (RNAi) WBPaper00064339
- E03H4.8: (RNAi) WBPaper00064339
- npp-2 (Nuclear pore complex protein Nup85): (RNAi) WBPaper00064339
- leo-1: (RNAi) WBPaper00045133
- jmjc-1: (RNAi) WBPaper00064339
- atm-1: (RNAi) WBPaper00064339
- ned-8: (RNAi) WBPaper00064339
- hmp-2: (RNAi) WBPaper00064339
- ngp-1: (RNAi) WBPaper00064339
- azin-1 (AntiZyme INhibitor;Antizyme inhibitor 1;BRCA1): (RNAi) WBPaper00064339
- mrpl-15: (RNAi) WBPaper00064339
- rplp-0: (RNAi) WBPaper00064339
- usp-5: (RNAi) WBPaper00064339
- F33D11.10: (RNAi) WBPaper00064339
- rba-1: (RNAi) WBPaper00064339
- par-6 (Partitioning defective protein 6): (RNAi) WBPaper00064339
- zipt-11: (RNAi) WBPaper00064339
- hrpk-1: (RNAi) WBPaper00064339
- cir-1: (RNAi) WBPaper00064339
- lin-53: (RNAi) WBPaper00064339
- vps-4: (RNAi) WBPaper00064339
- ctr-9: (RNAi) WBPaper00045133
- hum-1: (RNAi) WBPaper00064339
- D1081.6: (RNAi) WBPaper00064339
- elpc-1: (RNAi) WBPaper00064339
- taf-11.2: (RNAi) WBPaper00064339
- klp-15: (RNAi) WBPaper00064339
- pbs-2: (RNAi) WBPaper00064339
- rpl-31: (RNAi) WBPaper00064339
- ubl-5: (RNAi) WBPaper00064339
- F37F2.2: (RNAi) WBPaper00064339
- ears-1: (RNAi) WBPaper00064339
- rpb-7: (RNAi) WBPaper00064339
- ints-4: (RNAi) WBPaper00064339
- C30F12.2: (RNAi) WBPaper00064339
- fcp-1: (RNAi) WBPaper00064339
- rbpl-1: (RNAi) WBPaper00064339
- afd-1 (Afadin;FHA domain-containing protein;PDZ domain-containing protein): (RNAi) WBPaper00064339
- nfs-1: (RNAi) WBPaper00064339
- lmn-1: (RNAi) WBPaper00064339
- smn-1: (RNAi) WBPaper00064339
- cdk-9: (RNAi) WBPaper00064339
- gpi-1: (RNAi) WBPaper00064339
- pri-2: (RNAi) WBPaper00064339
- zhp-3: (RNAi) WBPaper00064339
- cel-1: (RNAi) WBPaper00064339
- dut-1: (RNAi) WBPaper00064339
- wve-1: (RNAi) WBPaper00064339
- plk-2: (RNAi) WBPaper00064339
- ints-1: (RNAi) WBPaper00064339
- smo-1: (RNAi) WBPaper00064339
- plag-15: (RNAi) WBPaper00064339
- pgk-1: (RNAi) WBPaper00064339
- txl-1: (RNAi) WBPaper00064339
- rtfo-1: (RNAi) WBPaper00045133
- rtcb-1: (RNAi) WBPaper00064339
- hpo-11: (RNAi) WBPaper00064339
- tgs-1: (RNAi) WBPaper00064339
- taf-1: (RNAi) WBPaper00064339
- lpd-3: (RNAi) WBPaper00064339
- eif-3.C: (RNAi) WBPaper00064339
- cey-2: (RNAi) WBPaper00064339
- T25G3.3: (RNAi) WBPaper00064339
- jph-1: (RNAi) WBPaper00064339
- bub-1: (RNAi) WBPaper00064339
- acs-13 (Long-chain-fatty-acid--CoA ligase): (RNAi) WBPaper00064339
- dhod-1: (RNAi) WBPaper00064339
- vep-1: (RNAi) WBPaper00064339
- dapk-1: (RNAi) WBPaper00064339
- apg-1: (RNAi) WBPaper00064339
- rpl-4 (Large ribosomal subunit protein uL4): (RNAi) WBPaper00064339
- Y34D9A.7: (RNAi) WBPaper00064339
- pafo-1: (RNAi) WBPaper00045133
- pop-1: (RNAi) WBPaper00064339
- imb-1: (RNAi) WBPaper00064339
- Y92H12A.2: (RNAi) WBPaper00064339
- nduf-6: (RNAi) WBPaper00064339
- tat-5: (RNAi) WBPaper00064339
- crn-1: (RNAi) WBPaper00064339
- dcp-66: (RNAi) WBPaper00064339
- fbxb-70: (RNAi) WBPaper00064339
- cdt-1: (RNAi) WBPaper00064339
- let-526: (RNAi) WBPaper00064339
- edc-4: (RNAi) WBPaper00064339
- cox-4: (RNAi) WBPaper00064339
- rpb-10: (RNAi) WBPaper00064339
- snpc-4: (RNAi) WBPaper00064339
- pad-1: (RNAi) WBPaper00064339
- hint-1: (RNAi) WBPaper00064339
- mex-3: (RNAi) WBPaper00064339
- mog-7: (RNAi) WBPaper00064339
- ttm-5: (RNAi) WBPaper00064339
- gld-1: (RNAi) WBPaper00064339
- goa-1: (RNAi) WBPaper00064339
- mat-1: (RNAi) WBPaper00064339
- adsl-1: (RNAi) WBPaper00064339
- rpl-30: (RNAi) WBPaper00064339
- chp-1: (RNAi) WBPaper00064339
- teg-4: (RNAi) WBPaper00064339
- tyms-1: (RNAi) WBPaper00064339
- eif-2Bbeta: (RNAi) WBPaper00064339
- hasp-1 (non-specific serine/threonine protein kinase): (RNAi) WBPaper00064339
- let-49: (RNAi) WBPaper00064339
- rpoa-2: (RNAi) WBPaper00064339
- cyc-1 (Cytochrome c domain-containing protein): (RNAi) WBPaper00064339
- D1007.15: (RNAi) WBPaper00064339
- prp-17: (RNAi) WBPaper00064339
- pab-1: (RNAi) WBPaper00064339
- T22C1.6 (Transport and Golgi organization protein 1 homolog): (RNAi) WBPaper00064339
- pabp-2: (RNAi) WBPaper00064339
- unc-37: (RNAi) WBPaper00064339
- drsh-1: (RNAi) WBPaper00064339
- idha-1: (RNAi) WBPaper00064339
- spcs-1 (Signal peptidase complex subunit 1): (RNAi) WBPaper00064339
- rab-5 (small monomeric GTPase): (RNAi) WBPaper00064339
- tads-1: (RNAi) WBPaper00064339
- trm-61A: (RNAi) WBPaper00064339
- tppp-1: (RNAi) WBPaper00064339
- aho-3: (RNAi) WBPaper00064339
- mag-1: (RNAi) WBPaper00064339
- sur-6: (RNAi) WBPaper00064339
- prpf-4: (RNAi) WBPaper00064339
- F31C3.6: (RNAi) WBPaper00064339
- rab-10: (RNAi) WBPaper00064339
- K10C3.4: (RNAi) WBPaper00064339
- cdc-7: (RNAi) WBPaper00064339
- hrpf-1: (RNAi) WBPaper00064339
- F39H11.1: (RNAi) WBPaper00064339
- sax-3: (allele) WBPaper00051142
- prp-31: (RNAi) WBPaper00064339
- acdh-1 (Short/branched chain specific acyl-CoA dehydrogenase, mitochondrial): (RNAi) WBPaper00064339
- sut-6: (RNAi) WBPaper00064339
- Y110A7A.24: (RNAi) WBPaper00064339
- mfap-1: (RNAi) WBPaper00064339
- hbs-1: (RNAi) WBPaper00064339
- K12C11.1: (RNAi) WBPaper00064339
- T23H2.3: (RNAi) WBPaper00064339
- chd-7: (RNAi) WBPaper00064339
- ran-4: (RNAi) WBPaper00064339
- C54G4.7: (RNAi) WBPaper00064339
- cdc-25.1: (RNAi) WBPaper00064339
- psf-2: (RNAi) WBPaper00064339
- skr-2: (RNAi) WBPaper00064339
- ndub-7: (RNAi) WBPaper00064339
- B0207.6 (GPN-loop GTPase 2): (RNAi) WBPaper00064339
- ubc-12: (RNAi) WBPaper00064339
- nkb-1: (RNAi) WBPaper00064339
- aspm-1: (RNAi) WBPaper00064339
- ndx-7: (RNAi) WBPaper00064339
- hcp-6: (RNAi) WBPaper00064339
- spt-16: (RNAi) WBPaper00064339
- prp-4: (RNAi) WBPaper00064339
- F26E4.7: (RNAi) WBPaper00064339
- asd-2: (RNAi) WBPaper00064339
- mrpl-24: (RNAi) WBPaper00064339
- taf-4: (RNAi) WBPaper00064339
- C48B6.2: (RNAi) WBPaper00064339
- bckd-1B: (RNAi) WBPaper00064339
- ubc-25: (RNAi) WBPaper00064339
- mbtr-1: (RNAi) WBPaper00064339
- C06A5.3: (RNAi) WBPaper00064339
- rps-17: (RNAi) WBPaper00064339
- dxbp-1: (RNAi) WBPaper00064339
- rps-6: (RNAi) WBPaper00064339
- Y23H5B.5: (RNAi) WBPaper00064339
- csnk-1: (RNAi) WBPaper00064339
- Y106G6H.14: (RNAi) WBPaper00064339
- smgl-1: (RNAi) WBPaper00064339
- bltp-2: (RNAi) WBPaper00064339
- snx-3: (RNAi) WBPaper00064339
- skr-1: (RNAi) WBPaper00064339
- eif-3.E: (RNAi) WBPaper00064339
- fubl-4: (RNAi) WBPaper00064339
- ced-12: (RNAi) WBPaper00064339
- mrpl-13: (RNAi) WBPaper00064339
- grh-1: (RNAi) WBPaper00064339
- cdc-5L: (RNAi) WBPaper00064339
- did-2: (RNAi) WBPaper00064339
- prkl-1: (allele) WBPaper00051142
- Y47D9A.1: (RNAi) WBPaper00064339
- ptr-2: (RNAi) WBPaper00064339
- kin-10: (RNAi) WBPaper00064339
- dnj-21 (Mitochondrial import inner membrane translocase subunit TIM14): (RNAi) WBPaper00064339
- mdt-18: (RNAi) WBPaper00064339
- gon-2: (RNAi) WBPaper00064339
- rpl-23A.2: (RNAi) WBPaper00064339
- cdc-73: (RNAi) WBPaper00045133
- sec-12: (RNAi) WBPaper00064339
- fdps-1: (RNAi) WBPaper00064339
- gld-2: (RNAi) WBPaper00064339

Further genes annotated to more specific terms (22):
cdl-1 cyp-31A2 dli-1 hel-1 ify-1 lam-1 lig-1 mab-20 mbk-2 mex-6 mig-13 npp-1 plx-2 puf-3 pygl-1 ran-3 rfc-3 rfc-4 rnr-2 vab-1 vab-7 zyg-11
